Organism: Caenorhabditis elegans
Source: Gene Ontology annotations
Aspect: biological process
Evidence codes: IBA biological aspect of ancestor; IEA electronic annotation

Genes annotated directly (4):
- C56A3.8 (Phosphatidylinositol 4-kinase type 2): involved in, IBA; IEA
- pifk-1A (1-phosphatidylinositol 4-kinase;PhosphoInositide Four Kinase (PI-4 Kinase)): involved in, IEA; IBA
- pifk-1B (Phosphatidylinositol 4-kinase beta): involved in, IEA; IBA
- ZC8.6 (Phosphatidylinositol 4-kinase type 2): involved in, IBA; IEA

Genes annotated directly: involved in, IEA (4):
vps-34, ttx-7, age-1, piki-1

Genes annotated directly: involved in, IBA (9):
- D1069.3 (COP9 signalosome complex subunit 3;Hyccin)
- F30A10.3 (Kinase)
- lfe-2 (Inositol-trisphosphate 3-kinase homolog)
- ppk-1 (PIPK domain-containing protein)
- ppk-2 (1-phosphatidylinositol-5-phosphate 4-kinase)
- ppk-3 (1-phosphatidylinositol-3-phosphate 5-kinase)
- T20F7.3 (Kinase)
- ttc-7 (TPR_REGION domain-containing protein;Tetratricopeptide repeat protein 7 N-terminal domain-containing protein)
- Y22D7AR.6 (Kinase)

Further genes annotated to more specific terms (6):
- atl-1 (Serine/threonine-protein kinase ATR;non-specific serine/threonine protein kinase)
- figo-1 (SAC domain-containing protein)
- inpp-4B (PH domain-containing protein)
- T23G11.7 (HAUS6_N domain-containing protein;Vacuolar protein sorting-associated protein VTA1 homolog)
- unc-26 (Synaptojanin)
- Y34B4A.2 (UV radiation resistance-associated gene protein-like)

GO term: phosphatidylinositol phosphate biosynthetic process
The chemical reactions and pathways resulting in the formation of phosphatidylinositol phosphate.
Identifier: GO:0046854
Synonyms: phosphatidylinositol phosphate biosynthesis; PIP biosynthesis; PtdInsP biosynthesis
Parent terms: is a glycerophospholipid biosynthetic process
Child terms with annotated genes: phosphatidylinositol-3-phosphate biosynthetic process (9)
